benzodiazepine receptor activity (GO:0008503)
Danio rerio, FishEnrichr library GO Molecular Function 2018

Set type: genes annotated to a Gene Ontology molecular function

Genes (9):
- gabra1 (gamma-aminobutyric acid type A receptor subunit alpha1)
- gabra2a (gamma-aminobutyric acid type A receptor subunit alpha2a)
- gabra3 (gamma-aminobutyric acid type A receptor subunit alpha3)
- gabra4 (gamma-aminobutyric acid type A receptor subunit alpha4)
- gabra5 (gamma-aminobutyric acid type A receptor subunit alpha5)
- gabra6a (gamma-aminobutyric acid type A receptor subunit alpha6a)
- gabra6b (gamma-aminobutyric acid type A receptor subunit alpha6b)
- gabrg1 (gamma-aminobutyric acid type A receptor subunit gamma1)
- gabrg2 (gamma-aminobutyric acid type A receptor subunit gamma2)
